dUTP metabolic process (GO:0046080)
Drosophila melanogaster, FlyEnrichr library GO Biological Process GeneRIF Predicted zscore

Set type: genes predicted for the term from their co-expression with genes already linked to it

Genes (73):
- aph-1 (anterior pharynx defective 1)
- Arl1 (ADP ribosylation factor-like 1)
- Arp3 (Actin-related protein 3)
- Art1 (Arginine methyltransferase 1)
- atms (antimeros)
- aurB (aurora B)
- BEAF-32 (Boundary element-associated factor of 32kD)
- beta4GalNAcTB (beta1,4-N-acetylgalactosaminyltransferase B)
- boca (boca)
- Bub3 (Bub3)
- Ccdc56 (Coiled-coil domain containing 56)
- Cdk1 (Cyclin-dependent kinase 1)
- cN-IIIB (cytosolic 5'-nucleotidase IIIB)
- CSN3 (COP9 signalosome subunit 3)
- CSN6 (COP9 signalosome subunit 6)
- CycC (Cyclin C)
- DCTN2-p50 (Dynactin 2, p50 subunit)
- e(r) (enhancer of rudimentary)
- e(y)2 (enhancer of yellow 2)
- eca (eclair)
- eIF3e (eukaryotic translation initiation factor 3 subunit e)
- Gos28 (Golgi SNARE, 28 kDa)
- grau (grauzone)
- GstO2 (Glutathione S transferase O2)
- HDAC3 (Histone deacetylase 3)
- Hel25E (Helicase at 25E)
- HP1c (Heterochromatin Protein 1c)
- Hpf1 (Histone PARylation factor 1)
- icln (icln)
- JMJD6 (Jumonji domain containing 6)
- kri (krishah)
- M1BP (Motif 1 Binding Protein)
- mad2 (mad2)
- mago (mago nashi)
- meigo (medial glomeruli)
- Mocs2B (Molybdenum cofactor synthesis 2B)
- MRG15 (MORF-related gene 15)
- mTTF (mitochondrial transcription termination factor)
- Nedd8 (Nedd8 ubiquitin like modifier)
- Nxt1 (NTF2-related export protein 1)
- Ote (Otefin)
- Pbp45 (PSEA-binding protein 45kD)
- pch2 (pachytene checkpoint 2)
- Pgam5 (Phosphoglycerate mutase 5)
- pont (pontin)
- Prp19 (Pre-RNA processing factor 19)
- Psf1 (Partner of Sld Five 1)
- Psf2 (Partner of Sld Five 2)
- r2d2 (r2d2)
- Rae1 (Rae1)
- Ref1 (RNA and export factor binding protein 1)
- rept (reptin)
- rumi (rumi)
- san (separation anxiety)
- Sce (Sex combs extra)
- Sgt1 (suppressor-of-G2-allele-of-skp1)
- SkpA (SKP1-related A)
- slx1 (nuclease slx1)
- SmD1 (Small ribonucleoprotein particle protein SmD1)
- Smn (survival motor neuron)
- Snr1 (Snf5-related 1)
- Spc25 (Spc25)
- Su(fu) (Suppressor of fused)
- Su(var)205 (Suppressor of variegation 205)
- sub (subito)
- Syb (Synaptobrevin)
- TFAM (mitochondrial transcription factor A)
- Torsin (torsin)
- tsr (twinstar)
- U2af50 (U2 small nuclear riboprotein auxiliary factor 50)
- Uba2 (Ubiquitin-like activating enzyme 2)
- Wdr82 (WD repeat domain 82)
- wol (wollknaeuel)
